# hypotrichosis-lymphedema-telangiectasia-renal defect syndrome

Organism: Xenopus laevis
Source: Alliance of Genome Resources disease annotations
Evidence codes: IEA electronic annotation

A syndrome characterized by onset in childhood of progressive hypotrichosis, lymphedema, telangiectasia, and renal defects that has material basis in heterozygous mutation in the SOX18 gene on chromosome 20q13.33.

Associated genes (2):
- sox18.L (SRY-box 18 L homeolog): implicated via orthology, IEA based on SOX18 (Hsa)
- sox18.S (SRY-box 18 S homeolog): implicated via orthology, IEA based on SOX18 (Hsa)

Identifier: DOID:0111360
Synonyms: cutaneous telangiectasia, sparse hair and membranoproliferative glomerulonephritis; glomerulonephritis, sparse hair, telangiectases; glomerulonephritis with sparse hair and telangiectases; HLT-renal defect syndrome; HLTRS; hypotrichosis-lymphedema-telangiectasia-membranoproliferative glomerulonephritis syndrome
Parent terms: is a autosomal dominant disease; is a hypotrichosis-lymphedema-telangiectasia syndrome; is a syndrome; is a membranoproliferative glomerulonephritis; is a alopecia
